GO term: 3-demethoxyubiquinone 3-hydroxylase (NADH) activity
Species: Rattus norvegicus
Database: Gene Ontology annotations
Description: Catalysis of the reaction: a 5-methoxy-2-methyl-3-(all-trans-polyprenyl)benzoquinone + NADH + O2 = a 3-demethylubiquinone + NAD+ + H2O.
Identifier: GO:0160224
Synonyms: 5-methoxy-2-methyl-3-(all-trans-polyprenyl)benzoquinone,NADH:oxygen oxidoreductase (5-hydroxylating) activity
Parent terms: is a oxidoreductase activity, acting on paired donors, with incorporation or reduction of molecular oxygen, NAD(P)H as one donor, and incorporation of one atom of oxygen
Aspect: molecular function
Evidence codes: IBA biological aspect of ancestor; IEA electronic annotation; ISO sequence orthology; ISS sequence or structural similarity

Genes annotated directly (1):
- Coq7 (coenzyme Q7, hydroxylase): enables, IEA; ISS; IBA; ISO
